Organism: Mus musculus (genes given as human orthologs)
Source: Harmonizome dataset Allen Brain Atlas Adult Mouse Brain Tissue Gene Expression Profiles
Set type: tissue
Association: gene-tissue associations by differential expression of gene across tissues
Measurement: gene expression by in situ hybridization

High expression (814):
OTX1 HCRTR2 PDZK1 UBQLN3 NINL NAA50 MOCS2 NT5C ITGA2 OFD1 G2E3 ARTN NOC2L NAPSA MBTPS2 SLC2A2 ISG20 MANEA EMP2 ERVFRD-1 CAPZA3 ATOSB TMEM260 SLC35H1 DNAJC5B
OTOS DUSP13B HAPLN2 SNX22 TPPP2 USP33 SRFBP1 OR51D1 CRP LOC100129924 SNRPD3 SLC35A3 EIF4E2 ELOVL1 ZNF397 RAG2 SLC25A5 SUDS3 ANKRD28 ADIPOR2 PARD6G AOC2 AURKA IL7R AICDA
MAP1LC3B FBXO33 GPR37 YARS1 PSEN1 COA3 BAP1 IRF7 TFR2 CYTH2 TMEM135 MYRF EIF2AK1 MMAA LEPROTL1 PDSS2 PNPO LATS1 SLC35A4 APLP1 CSTB SGO1 NME5 GLRB FAM124B
OVCA2 F10 ZDHHC12 GPHN TAS2R7 UBXN11 FEZ1 POLH CPAP GJB1 BICD2 THOC5 KIF13B CLDN22 MAST4 IFNGR1 MTRFR MRPL4 PDE6D TMEM41B GMEB2 SYN3 PLP1 GNRHR BOD1
SLC38A12 MCF2 NDE1 EMD ADAMTSL2 NHLRC2 PDCD6 MRGPRX2 PRPF4 REL PLAAT5 TMC2 ACSL5 CCDC61 EPS15L1 TSPAN32 ITGAD CATSPER2 ZNF217 PRR5L OR13A1 ZFP2 TRIM42 DMBT1 ATP5MC1
YWHAE ATP6V1B2 RAB5A HSP90AB1 PPA1 FGFR2 MARCHF5 AP3S2 TUBA3E MCOLN1 TMX2 PARG NUDT15 MSTO1 DSTN AARS1 MAPK6 MYH7 APOBR FAM162A KRT40 ACTB DMRT3 COG5 MICOS10
FTMT SLURP1 PPIP5K2 CRYAB BABAM1 GUCY1A2 UTP15 MAP1LC3A PSMB2 NSUN6 ANKRD55 ACTR10 AGPAT3 HSPD1 CACTIN ARHGAP28 SHOX2 ART3 SIRT2 ATP8A2 PYGB GABPA SPAST PSME3IP1 VDAC3
GLS2 TRAPPC8 TRAF3 KLHDC8A TSSC4 ALG1 DCLRE1C MYO1D GARS1 RNF128 SENP5 PADI1 SH3GLB2 SIK3 ABCC2 EVA1B DTD1 HMOX1 KCTD9 DDX1 KRT26 APCS DCAF11 TRMU UCN
ANTKMT THUMPD2 FIG4 ACAD8 GLYAT NEDD1 UGT8 EXTL2 AMD1 M6PR ATP6V0A1 DGKE CORIN LYRM4 PCSK7 KISS1 ZC3H6 CLTC SLC38A4 UTP3 ASB14 TEDC2 MAPK13 DTNBP1 TSHZ2
PLK1 ESYT1 SEPTIN4 GUK1 SFN PON3 SYT3 ENTPD2 SAMD15 PHB2 HNF1A EFCAB5 MAP2K3 TCP11L1 EFCAB14 BIVM DYNLT3 CTRL GPR160 LEPROT SNRPD2 FBXO28 JAM3 MED19 C2CD2
SPATC1L THTPA ATP1B4 SLCO3A1 SDR39U1 NIPA1 ATP5MC3 MINAR1 EIF5 MINPP1 CSTF2 CCDC32 PCDHA3 RHAG KLHL32 CHURC1 KCNK9 ALOX5 MROH1 ERAL1 DENND5A CCDC38 ZNF398 VSX2 CIAO1
TMCO1 MAP2K6 SNX6 PFKFB2 BCL2L14 ATP5MF SPRYD7 TTI2 CMTM5 CNTNAP1 NDUFA2 CTBP1 ESRRB STBD1 DENND6A KYAT3 NRBP1 MRPL22 XCL1 AKAP8 DENND3 MTMR2 RNF13 HCN2 NR1D2
TFPI KIF1A FASTK ISCU ZSCAN29 SELENOI JKAMP MAP2K7 IDH3A GALR2 STAU2 CAPZA1 FRRS1 SLC36A1 PDE7A EDIL3 PITRM1 FMO5 MRPL54 CCR4 CSF1 NDRG3 SERINC5 DOP1B UBE2V2
PPIL1 LETM1 PANX2 KPNA1 CLTA KIFC3 COA4 COQ9 NAA30 SERAC1 FOXI1 SKP2 KLHL34 MRPS11 METTL21C ADAM23 NPLOC4 USP49 TMEM165 ATPSCKMT SLC25A12 HDDC2 ACTA1 LRP2BP SMPDL3A
LLPH IL4 HPS3 CLASP1 PHLPP1 ZNF112 MRPL35 CMPK2 TUBGCP6 BMP8A COPB2 SPTLC2 MSANTD4 UBE2J1 RRAGC SLC36A4 OPTN CLIC5 ACBD5 MRPL13 SLC38A2 MIX23 HSPA9 SRPRB VWA8
AKT1 RNF166 PNRC1 STAG3 SEZ6L2 SMAP2 ZNF639 MAB21L2 UGCG CCNDBP1 PSMD14 PCDHGA3 HEXIM1 CNMD RNF115 SLC39A9 TRIP11 SAP30L SCYL1 IQCH ERMP1 EPPIN UBE3C RELA FCF1
TSC22D3 PBX1 NDUFA6 H1-8 GMPS SLC25A17 SLC4A8 MAGEE1 SLC35B4 CHP1 MINDY1 HARS1 SERINC3 LNPK SACM1L LSMEM1 C1orf115 ANKRD34B IFIT2 IGDCC3 TIMD4 LTAP1 CABLES2 CD83 PSMB3
SRD5A3 FA2H PRDM14 WDR25 ONECUT2 ZNF665 ZNF276 UFC1 PSMA7 FDXACB1 VEPH1 ENPP4 ZBTB14 MICU2 PEX14 CDHR3 MOBP GALNTL5 MRPL46 TMEM63A ETNK2 CCNH BMPR1B MPC1 ELP3
DMBX1 MYOM3 TALDO1 CXCL3 FRS3 SLC6A9 ZFX ARMCX5 AP3B1 PRKN SNRNP35 TLL1 ASPA HNF4G IDE POU2AF3 PPM1A TRMT112 NPC1 GHRH MCRIP1 HSPH1 MYL12B TIMM22 SOX10
BPGM FGGY P4HTM PANK4 PLEKHH1 PLOD1 SLC39A13 PPP1R14A ARFGEF2 APLP2 BDKRB2 ATP8B1 TADA2B SMS IGF1 STC1 CA2 TAF7L STARD10 CDK16 DYDC2 GOLT1A RAVER1 ZFP3 LAMP1
TBC1D9B CKAP2L TMCC2 NOBOX SNAPC1 PSAT1 TEFM CLEC4D MIP PPP1R3A COLGALT1 SOX6 GLUL ANLN MTREX PSMD12 PIGP FBLN7 FKBP2 PSMA6 KLHDC7A AWAT1 ADAMTS20 PLAC8 AARD
USP54 ANKRD35 TBC1D15 CIMAP1A LMOD2 FAN1 LY96 CD320 BCL2L1 NCDN NMRK1 KIF5B LNX1 PNPLA7 PAM16 MRPL45 MICB NCKIPSD LAMTOR3 RIMKLA PEX5L TCERG1 GFRAL DCAF4 PIK3R4
ZDHHC5 COPA VAPA TAAR5 OTOR NUP62 NCOA4 SPMAP2 RIDA DDX49 POP5 NHS HOXD8 UBL3 PDLIM2 AVL9 TMEM132C CRACR2A RRM1 VSNL1 PAX8 GREM2 DMAC2 PSMD13 DNAAF5
GREB1L BIN1 TTC39A CDCA7 BIN3 NPHP3 GATM RUNX1 TMPRSS5 CCDC126 BLVRA POLR3A CDC42BPG IPO4 GPR141 GPCPD1 PNPT1 C18orf54 PAQR8 TFRC RIC3 PKLR CLDN11 SCARA5 GRSF1
PTGR2 UBE2N LRRC49 OR2B11 ADSS2 POU2AF1 SEMA3A KAT8 DPH7 PHF20 SCN1A EMILIN3 GNG11 GABRA6 BMPR2 PLBD2 SCARB1 SCN8A ETFRF1 GALNT6 SIGLEC9 PDGFRL MED8 ENTPD3 MAPK12
RMND5A MKKS PKD2L1 PRDM2 ANKRD52 PRRT3 RAF1 ZBTB41 PGGHG KRT84 PLIN3 GZMK HAX1 FOLR2 IMPA1 LCN9 MTOR CEP43 CIAO2A GPC2 CREB1 NUDT12 LMTK1 PEBP4 PLCD4
PSMC1 FAM209B SLA USP42 GAB1 HK1 CCNE1 DNAJB7 PIP4P2 FADS3 DIP2B TSTD2 CDKN2B PALB2 ERGIC1 ZC3H12C S100B MAFG CCR6 TRAF5 TMPRSS11F MECR NFASC ATP5MK ABHD17A
ABT1 ITGA11 ZFYVE9 LDHD OR4N5 TBC1D25 CNR2 VAMP1 BBS4 HMCES OLIG3 GOT1 PGF ABCA13 RASGRP3 DYNC1I1 ARL2BP ALLC TUBB2A TMEM255B ANKIB1 HLX HPX FBXW8 MUSK
ARV1 STEAP2 TRNP1 CAVIN4 DARS2 FIZ1 TEX44 POLDIP2 TBATA MFSD12 NEURL4 SLC34A1 SZT2 CCDC25 SUPT4H1 CCDC184 EIF3J CUL5 POFUT2 MOV10L1 SELENOT PSMF1 KLHL25 ATMIN ARRDC2
ARL2 TNK2 PDE6B SDCBP HEBP2 ALDOC AGPAT4 TEX36 CLPTM1L PTPN18 FNTB ST3GAL3 ZNF790 MOG NOX1 TTBK2 CYSLTR1 TM9SF4 MT-ND3 PARP16 LRMDA NDUFA7 QKI REM1 CYP27A1
AHNAK2 TRIM8 ERAP1 WASHC4 ZNF454 BTD BCAT1 ZMAT3 C9orf85 HOPX RPP30 NACC2 ATXN7L3 EXOC6B WASHC5 GEMIN7 NOC3L SNX19 KLHL26 PDIK1L SORD ZSCAN30 UQCRC1 VDAC1 SYPL1
EMC9 DNAJC5G RNF6 FANCD2OS B3GALT5 MORC3 MLLT11 SSR1 TIMCC FUT4 RAB30 TNFRSF21 EXOG SCRIB CYP4F8 AXIN1 MAEA WDR18 GKAP1 TYMP ZBTB1 HAPLN1 TBC1D2B APEH PDZD8
KCNA3 E2F6 KRTCAP2 MTRR SLC5A1 SUPT5H EIF3D SPOPL CPD CRAMP1 PTCD2 TG PPCS FARSB

Low expression (605):
CDCA5, CCSAP, SLC38A5, NAA35, MYNN, PLEKHF1, FAM133B, CSTPP1, LRRC32, MPIG6B, THBS1, SDS, C16orf46, TMEM88, MCOLN2, RPTN, BAZ1B, FAM89A, GPR26, PRND, IGFBP5, TM9SF1, LRG1, MMP1, MTG2,
FNDC7, LRRC2, PDK1, KLHL28, HEBP1, KY, LECT2, HEG1, AP1S2, NETO2, NOP16, SSC5D, CORO1A, WFDC2, POLR1D, SACK1A, SLC47A1, MOXD1, OSBPL10, CELF3, FGFR4, INTS13, SCN5A, CIC, C1RL,
ERRFI1, EPC2, RAPGEFL1, FOXO1, LRFN4, GPR39, TMEM213, MB21D2, WDR83, USP30, GPR156, POGK, FAM131A, TROAP, RASSF10, TEP1, NAT14, ICAM2, CACNG3, CPT1B, AGPAT1, PLA2G3, KRT80, COL23A1, CPPED1,
OR7C2, USP27X, MMD, PCK2, ASXL3, TLCD4, UNC13B, NCAN, GDF6, PRR23A, SIKE1, NEMP2, EDARADD, NHERF1, HS2ST1, FRMPD2, ZNF22, SCAMP4, NARF, TP53I11, MEF2D, ST8SIA2, C2orf80, KIT, SYPL2,
XRCC1, GAS7, MINAR2, OR1Q1, KLF10, AADAT, EYA1, RGMB, TBC1D22B, ITM2C, BKGD, IGSF6, ATXN1, PTK2, C5orf47, CXCL17, PPP1R3C, SSH1, ISL2, PPP1R17, DCST1, C1orf56, FADD, PRM3, HTRA3,
CSN3, SLC3A1, POLR1G, JPH4, RGS9, UCP2, KALRN, CERS6, TRAM1, KLK12, PCDHGC3, SORCS2, ARHGAP45, FGD6, NCKAP1L, POMGNT1, BORCS7, PCSK5, C21orf91, CAMK2A, PARP8, PRRC1, DIMT1, TES, LIAT1,
FRMD6, XKR4, MRPL38, ITIH2, SOX30, SPMIP8, ZGPAT, SELENOO, WDR38, TIMM17B, RBM12, NR1I2, PHC3, OR4B1, TBC1D10A, CEACAM19, MPP2, SH3TC2, PDXP, MFAP5, CIMIP6, CDH26, FAM32A, MECP2, THEM5,
ZNF777, BSPRY, OSGEP, GFRA2, MAIP1, AP3M2, SIX2, SPEM1, PRIMPOL, EXOC3L2, CHST4, TRRAP, DGKK, RBM34, ENPP1, KCNS2, GATB, PRDM16, UTP4, AP1S3, GLOD4, RAC1, PIK3R6, CFAP410, SVBP,
ESCO2, SIGLEC10, OR1B1, RHBDD2, CXCR3, TMEM132D, KCTD2, APOH, MORN4, DNAJB5, CITED2, C12orf71, SLC28A1, LYRM2, MPEG1, GPC3, TMEM116, RSPH4A, PTPN13, FBXO43, MBOAT2, DISC1, METTL2A, CLIC3, EFHB,
CCDC159, RAB5B, HECA, TMC3, GPR3, ZFAND3, SHISA5, CAMK2B, ARAF, MIB2, ATF7IP, PCM1, POLR3H, GFY, LARP7, GMPR2, TNFRSF1A, LILRA5, NGEF, ADAM12, MRI1, GNAQ, PIGA, NLRP6, ZCCHC7,
VPS8, TAOK1, SMIM7, LOC728637, CREB3L4, CTXN1, DIDO1, P2RX7, RIPK1, MFAP3, MED13L, DCHS1, MORC1, EMILIN1, LSM1, CASP3, SYNGAP1, SOX14, RSL24D1, MTCL1, ANGEL1, LOC152586, CPS1, CTDSPL2, DDX46,
OR10P1, MEI4, PROS1, KCNIP3, NRAP, MALT1, RAB23, DOCK2, LSM6, PCDH20, CDC42SE1, TBPL2, RNF25, FADS2, PHTF2, UBALD1, CDCA3, LCN12, TERT, OCEL1, CEBPD, SLC30A2, PNISR, MFAP2, RPE,
IFI35, CD2, TARDBP, PP2D1, CDC42SE2, TBPL1, ITGAL, RUFY1, COL18A1, RAI2, PRKCG, DPP7, NFE2, MAN2A2, IL31RA, PDIA5, CTPS2, SDC3, PPP1R26, SRRM4, MTX1, SCLY, TNFRSF13C, CASZ1, MPV17L,
CAP2, SLC25A41, U2AF2, BICDL2, GLIPR1L2, CENPH, WDR45B, ZMAT1, CDX1, HRH3, SLC52A2, TMIE, EGR3, PCDHGA6, DCTN2, C9orf78, PCDHB3, TIA1, CHTF8, GPR132, AEBP2, MED25, POLE2, GTSF1, EP300,
STIM1, SOBP, FBXL20, HLTF, DDX18, LHX6, CBX4, SLC4A11, ARPP21, SLC39A4, SPATA46, TSLIG2, MAZ, CD200R1L, ZFP36, B3GNT4, SAXO2, ZNF335, LHFPL4, SUZ12, RORB, SLC9A3, CD28, SERINC2, PSMC3IP,
PLA2G2F, KCNN3, NCF1, LOC646862, MPV17L2, B2M, EIF4EBP1, TMEM37, GGT1, TIPE2, PLCG1, TWF1, PLA2G1B, GATD1, RTBDN, ERLEC1, SEC14L2, GGA1, SOCS6, ALG3, ICAM4, HOXC10, ID4, CEP290, FCMR,
SMTNL1, IL5RA, AADAC, URI1, HIPK1, MARK3, BABAM2, INSM1, GTF2A2, ARHGDIB, CIB4, MATN4, ZNF25, THBD, SHISA9, ISM1, H2AC4, MICOS13, MS4A1, IGSF21, GCM2, PODN, AJAP1, FAM167B, NCKAP5,
SIRPA, STK11, AMOTL1, LALBA, VIPAS39, TPD52, ICAM5, TMEM86A, LACTB2, ANKRD53, ECE1, SEC14L1, ARNT, ASIC2, HEY2, NUB1, SAMD14, CCDC110, TTC8, MMP14, FGG, GATA2, FZD1, KCTD13, XPO5,
DIRAS2, ZGRF1, TBC1D16, MAP10, DDO, TIMMDC1, TMEM8B, NEUROD2, FHIP1B, GTF2E2, CD47, HECTD4, FAM161B, DNASE2B, CRISPLD2, HNRNPDL, LPO, COA5, PIGL, RSPH6A, STXBP5, C19orf25, UNK, FTSJ1, MXRA8,
GPR4, LTV1, RASGEF1A, LUC7L3, NKAPL, ZC3H12A, SLC2A8, CAVIN1, ATP4B, C10orf53, MCCC2, VWA2, ESRP1, PLXNC1, NREP, ITK, ZNF646, USP15, HEATR5A, NPFFR2, GALK1, CAD, MTMR12, NME3, GARIN5B,
SPATA2L, HHEX, EGR1, LIPM, EID2B, LITAF, CFAP206, A4GNT, SYNPR, C15orf40, PCED1B, MBL2, MYL1, ARFGAP1, IRF2BPL, LRRC58, TSPAN13, EIF4E3, MAP3K5, PI16, SCN3A, KCNJ9, SOFU1, TRPC6, DPYD,
HDGFL3, RALY, PFN4, ENG, MCMDC2, FXN, PSMB5, TVP23B, SYT1, SPATA25, NAA15, GOLGA2, PCDHGA9, RNF141, RASA3, LAMB3, CCDC12, ZER1, PCDH8, GDPD2, GNAI2, CD151, NKG7, SETD3, DDX6,
EEPD1, GNAI1, ASCL1, ING4, SIRT7, CHMP4C, LOC728763, TENT4B, PCDHA7, CTDNEP1, RCN3, ST8SIA6, SARNP, TNNT1, TOB2, PIWIL1, CYRIA, AEBP1, PGPEP1, STRA8, MPRIP, JPH2, CST5, BSND, PRKCH,
TRPM8, KLC3, MNT, ZC3H12D, WIPI1, LRRC56, REM2, LUC7L, SUB1, ST3GAL2, UBTD1, CFAP90, GRIN2B, ARL13B, IQGAP3, SPON1, EIF1AX, RRP9, REV1, POFUT3, APOBEC4, CYP8B1, WDR64, MLF2, APOF,
GAPDHS, THBS2, BFSP2, RAP1B, MGAT1

Gene set: r6 part of basomedial reticular formation
